microRNA set: lumenal side of Golgi membrane (GO:0098547)
Species: Mus musculus
Database: miEAA, GO Annotations indirect mature

microRNAs (1):
mmu-miR-199a-5p
